Organism: Xenopus tropicalis
Source: Alliance of Genome Resources disease annotations
Evidence codes: IEA electronic annotation

Associated genes (1):
- l2hgdh (L-2-hydroxyglutarate dehydrogenase): implicated via orthology, IEA based on L2HGDH (Hsa), L2hgdh (Mmu)

Disease: L-2-hydroxyglutaric aciduria
An 2-hydroxyglutaric aciduria that involves damage to cerebellum affecting movement coordination resulting in problems with balance and muscle coordination (ataxia).
Identifier: DOID:0050574
Synonyms: L2HGA; L2HGDH-RELATED CONDITION; L-2-hydroxyglutaric acidemia; L-2-hydroxyglutaricacidemia
Parent terms: is a 2-hydroxyglutaric aciduria; is a cerebellar disease
